positive regulation of ryanodine-sensitive calcium-release channel activity (GO:0060316)
Homo sapiens, miEAA, GO Annotations indirect mature

microRNAs (346):
hsa-miR-6848-5p, hsa-miR-1468-3p, hsa-miR-519b-5p, hsa-miR-5590-5p, hsa-miR-5691, hsa-miR-5696, hsa-miR-30a-3p, hsa-miR-526a-5p, hsa-miR-640, hsa-miR-6088, hsa-miR-4518, hsa-miR-106a-3p, hsa-miR-518d-5p, hsa-miR-450a-2-3p, hsa-miR-548x-5p, hsa-miR-4755-3p, hsa-miR-5194, hsa-miR-548az-3p, hsa-miR-4488, hsa-miR-4514, hsa-miR-4270, hsa-miR-7112-3p, hsa-miR-1184, hsa-miR-7974, hsa-miR-6791-3p,
hsa-miR-29a-3p, hsa-miR-1303, hsa-miR-890, hsa-miR-8485, hsa-miR-1914-3p, hsa-miR-548aj-5p, hsa-miR-193b-5p, hsa-miR-301a-3p, hsa-miR-6882-5p, hsa-miR-634, hsa-miR-5582-3p, hsa-miR-523-5p, hsa-miR-1266-5p, hsa-miR-548f-5p, hsa-miR-3659, hsa-let-7a-2-3p, hsa-miR-1827, hsa-miR-6729-5p, hsa-miR-570-3p, hsa-miR-3123, hsa-miR-7851-3p, hsa-miR-483-5p, hsa-miR-6505-5p, hsa-miR-1208, hsa-miR-3606-3p,
hsa-miR-598-3p, hsa-miR-4761-5p, hsa-miR-6721-5p, hsa-miR-4701-5p, hsa-miR-4253, hsa-miR-6887-5p, hsa-miR-1245b-5p, hsa-miR-548c-3p, hsa-miR-6077, hsa-miR-122b-3p, hsa-miR-4770, hsa-miR-4453, hsa-miR-1305, hsa-miR-4760-3p, hsa-miR-1250-3p, hsa-miR-548a-3p, hsa-miR-4671-3p, hsa-miR-6846-5p, hsa-miR-653-5p, hsa-miR-4304, hsa-miR-6752-5p, hsa-miR-588, hsa-miR-548ba, hsa-miR-206, hsa-miR-19b-2-5p,
hsa-miR-6503-3p, hsa-miR-4644, hsa-miR-17-3p, hsa-miR-1275, hsa-miR-1207-5p, hsa-miR-3941, hsa-miR-3194-3p, hsa-miR-550b-2-5p, hsa-miR-3665, hsa-miR-548an, hsa-miR-6845-3p, hsa-miR-4695-3p, hsa-miR-493-5p, hsa-miR-4699-3p, hsa-miR-4697-5p, hsa-miR-495-5p, hsa-miR-589-3p, hsa-miR-520g-5p, hsa-miR-4291, hsa-miR-4789-3p, hsa-miR-6751-5p, hsa-miR-6747-3p, hsa-miR-1304-5p, hsa-miR-6773-3p, hsa-miR-522-5p,
hsa-miR-7109-5p, hsa-miR-148b-3p, hsa-miR-570-5p, hsa-miR-3184-5p, hsa-miR-30d-3p, hsa-miR-3925-5p, hsa-miR-520a-5p, hsa-miR-4280, hsa-miR-664a-3p, hsa-miR-29c-3p, hsa-miR-557, hsa-miR-6728-5p, hsa-miR-548e-3p, hsa-miR-586, hsa-miR-197-3p, hsa-miR-6862-5p, hsa-miR-654-5p, hsa-miR-8055, hsa-miR-4696, hsa-miR-502-5p, hsa-miR-27b-3p, hsa-miR-4659a-3p, hsa-miR-3929, hsa-miR-6893-5p, hsa-miR-4538,
hsa-miR-6079, hsa-miR-3158-5p, hsa-miR-6835-5p, hsa-miR-4693-3p, hsa-miR-4771, hsa-miR-4309, hsa-miR-5700, hsa-miR-1290, hsa-miR-525-5p, hsa-miR-5589-3p, hsa-miR-122-5p, hsa-miR-4709-3p, hsa-miR-432-3p, hsa-miR-3142, hsa-miR-5693, hsa-miR-6879-3p, hsa-miR-142-3p, hsa-miR-4763-3p, hsa-miR-498-5p, hsa-miR-539-5p, hsa-miR-19b-3p, hsa-miR-4260, hsa-miR-130a-3p, hsa-miR-6514-5p, hsa-miR-6124,
hsa-miR-519a-5p, hsa-miR-4428, hsa-miR-335-3p, hsa-miR-19b-1-5p, hsa-miR-501-3p, hsa-miR-561-5p, hsa-miR-4639-3p, hsa-miR-5572, hsa-miR-1911-5p, hsa-miR-7157-5p, hsa-miR-6795-5p, hsa-miR-513a-3p, hsa-miR-3135b, hsa-let-7g-3p, hsa-miR-4688, hsa-miR-130b-3p, hsa-miR-329-3p, hsa-miR-4742-3p, hsa-miR-876-5p, hsa-miR-513c-3p, hsa-miR-185-5p, hsa-miR-1915-5p, hsa-miR-4736, hsa-miR-6808-5p, hsa-miR-490-5p,
hsa-miR-7703, hsa-miR-585-5p, hsa-miR-5698, hsa-miR-1261, hsa-miR-374c-5p, hsa-miR-3978, hsa-miR-648, hsa-miR-655-3p, hsa-miR-3613-3p, hsa-miR-1253, hsa-miR-9500, hsa-miR-1972, hsa-miR-4294, hsa-miR-4802-3p, hsa-miR-6842-5p, hsa-miR-564, hsa-miR-3136-5p, hsa-miR-511-3p, hsa-miR-8057, hsa-miR-5590-3p, hsa-miR-4441, hsa-miR-4310, hsa-miR-6803-5p, hsa-miR-423-5p, hsa-miR-491-3p,
hsa-miR-493-3p, hsa-miR-3180-5p, hsa-miR-382-3p, hsa-miR-4692, hsa-miR-488-5p, hsa-miR-3166, hsa-miR-1205, hsa-miR-5192, hsa-miR-1279, hsa-miR-510-5p, hsa-miR-583, hsa-miR-6734-5p, hsa-miR-6832-5p, hsa-miR-3187-3p, hsa-miR-454-3p, hsa-miR-19a-5p, hsa-miR-4783-5p, hsa-let-7f-5p, hsa-miR-3148, hsa-miR-1246, hsa-miR-1289, hsa-miR-4665-5p, hsa-miR-4659b-3p, hsa-miR-4295, hsa-miR-4306,
hsa-miR-6867-5p, hsa-miR-1245a, hsa-miR-4284, hsa-miR-541-3p, hsa-miR-619-3p, hsa-miR-4435, hsa-miR-5187-5p, hsa-miR-548aw, hsa-miR-664b-3p, hsa-miR-129-5p, hsa-let-7c-3p, hsa-miR-6792-5p, hsa-miR-19a-3p, hsa-miR-1193, hsa-miR-24-3p, hsa-miR-369-3p, hsa-miR-3666, hsa-miR-3185, hsa-miR-450b-5p, hsa-miR-362-3p, hsa-miR-4430, hsa-miR-507, hsa-miR-486-3p, hsa-miR-6760-3p, hsa-miR-519c-5p,
hsa-miR-502-3p, hsa-miR-3167, hsa-miR-4478, hsa-miR-8079, hsa-miR-1273h-3p, hsa-miR-6841-3p, hsa-miR-1237-5p, hsa-miR-548ar-3p, hsa-miR-520c-5p, hsa-miR-1276, hsa-miR-5193, hsa-miR-1909-3p, hsa-miR-3198, hsa-miR-3974, hsa-miR-3680-3p, hsa-miR-5580-3p, hsa-miR-4662a-3p, hsa-miR-548f-3p, hsa-miR-641, hsa-miR-940, hsa-miR-548ag, hsa-miR-143-3p, hsa-miR-3617-5p, hsa-miR-6805-3p, hsa-miR-7856-5p,
hsa-miR-579-3p, hsa-miR-4668-5p, hsa-miR-211-3p, hsa-miR-3622b-5p, hsa-miR-7110-5p, hsa-miR-4711-5p, hsa-miR-181a-5p, hsa-miR-4687-3p, hsa-miR-4649-5p, hsa-miR-21-3p, hsa-miR-335-5p, hsa-miR-6765-5p, hsa-miR-3616-3p, hsa-miR-4773, hsa-miR-4716-5p, hsa-miR-4678, hsa-miR-548g-5p, hsa-miR-7-5p, hsa-miR-196a-5p, hsa-miR-4729, hsa-miR-4650-5p, hsa-miR-6513-3p, hsa-miR-4534, hsa-miR-143-5p, hsa-miR-4781-3p,
hsa-miR-504-3p, hsa-miR-6722-3p, hsa-miR-8082, hsa-miR-340-5p, hsa-miR-595, hsa-miR-6754-5p, hsa-miR-613, hsa-miR-891b, hsa-miR-4733-3p, hsa-miR-518f-5p, hsa-miR-5197-3p, hsa-miR-1324, hsa-miR-302c-5p, hsa-miR-6829-3p, hsa-miR-1257, hsa-miR-6499-3p, hsa-miR-6873-5p, hsa-miR-382-5p, hsa-miR-6730-3p, hsa-miR-3652, hsa-miR-6743-5p, hsa-miR-411-5p, hsa-miR-5682, hsa-miR-548s, hsa-miR-518e-5p,
hsa-miR-4639-5p, hsa-miR-603, hsa-miR-320a-3p, hsa-miR-4777-5p, hsa-miR-500b-3p, hsa-miR-1-3p, hsa-miR-142-5p, hsa-miR-301b-3p, hsa-miR-943, hsa-miR-29b-3p, hsa-miR-3163, hsa-miR-625-5p, hsa-miR-548ai, hsa-miR-6871-3p, hsa-miR-4439, hsa-miR-6738-5p, hsa-miR-4530, hsa-miR-30e-3p, hsa-miR-4311, hsa-miR-196b-5p, hsa-miR-1227-3p
